Gene set: ptger4
Species: Homo sapiens
Database: Harmonizome dataset GeneRIF Biological Term Annotations
Description: prostaglandin E receptor 4 (subtype EP4). The protein encoded by this gene is a member of the G-protein coupled receptor family. This protein is one of four receptors identified for prostaglandin E2 (PGE2). This receptor can activate T-cell factor signaling. It has been shown to mediate PGE2 induced expression of early growth response 1 (EGR1), regulate the level and stability of cyclooxygenase-2 mRNA, and lead to the phosphorylation of glycogen synthase kinase-3. Knockout studies in mice suggest that this receptor may be involved in the neonatal adaptation of circulatory system, osteoporosis, as well as initiation of skin immune responses. [provided by RefSeq, Jul 2008] (NCBI Entrez Gene Database, 5734)
Set type: biological term
Association: gene-biological term associations from literature-supported statements describing functions of genes
Measurement: association by literature curation

Genes (7):
BACH2, PTGES2, ZFP36L1, PRKAA1, JMY, KDM5A, PTGER4
